intestinal calcium signaling variant
Caenorhabditis elegans, WormBase phenotype annotations

Any variation in the series of molecular signals in which an intestinal cell uses calcium ions to convert an extracellular signal into a response, compared to control.

Identifier: WBPhenotype:0001347
Parent terms: is a intestinal physiology variant; is a calcium mediated signaling variant

Genes whose perturbation gives this phenotype (4):
- mir-240 (ncRNA): (allele) WBPaper00041724
- mir-786 (ncRNA): (allele) WBPaper00041724
- mir-8203 (ncRNA): (allele) WBPaper00041724
- stim-1 (Stromal interaction molecule 1): (RNAi) WBPaper00028479
